# nucleoside transport

Organism: Escherichia coli K-12
Source: Gene Ontology annotations
Aspect: biological process
Evidence codes: IDA direct assay; IEA electronic annotation; ISA sequence alignment

The directed movement of a nucleoside, a nucleobase linked to either beta-D-ribofuranose (ribonucleoside) or 2-deoxy-beta-D-ribofuranose, (a deoxyribonucleotide), into, out of or within a cell, or between cells, by means of some agent such as a transporter or pore.

Genes annotated directly (4):
- nupG (nucleoside:H(+) symporter NupG): involved in, IEA
- tsx (nucleoside-specific channel-forming protein Tsx): acts upstream of or within, IDA PMID:2458926
- xapB (xanthosine:H(+) symporter XapB): acts upstream of or within, ISA PMID:7559336 | involved in, IEA
- yegT (putative transporter YegT): involved in, IEA

Further genes annotated to more specific terms (6):
- nepI (purine ribonucleoside exporter)
- nupC (nucleoside:H(+) symporter NupC)
- nupX (putative nucleoside transporter)
- pnuC (nicotinamide riboside transporter)
- psuT (putative pseudouridine transporter)
- punC (purine nucleoside transporter PunC)

Identifier: GO:0015858
Parent terms: is a nucleobase-containing compound transport; is a carbohydrate derivative transport
Child terms with annotated genes: xanthosine transport (1); pyrimidine nucleoside transport (4); adenosine transport (1); nicotinamide riboside transport (1); nucleoside transmembrane transport (9)
